ivermectin resistant
Caenorhabditis elegans, WormBase phenotype annotations

Animals fail to respond to or exhibit an attenuated response to ivermectin under conditions that elicits a response in control animals.

Identifier: WBPhenotype:0002053
Parent terms: is a drug resistant; is a chemical resistant; is a ivermectin response variant

Genes whose perturbation gives this phenotype (34):
- avr-14 (Ig-like domain-containing protein;Neurotransmitter-gated ion-channel ligand-binding domain-containing protein): (allele) WBPaper00003954
- avr-15 (Ig-like domain-containing protein;Neurotransmitter-gated ion-channel transmembrane domain-containing protein): (allele) WBPaper00003954
- bbs-1 (BBSome complex member BBS1): (allele) WBPaper00055368
- bbs-8 (Tetratricopeptide repeat protein 8): (allele) WBPaper00055368
- che-1 (C2H2-type domain-containing protein;Transcription factor che-1): (allele) WBPaper00055368
- che-10 (Rootletin): (allele) WBPaper00055368
- che-11 (WD_REPEATS_REGION domain-containing protein): (allele) WBPaper00055368
- che-12 (Crescerin-like protein che-12): (allele) WBPaper00055368
- che-14 (SSD domain-containing protein): (allele) WBPaper00055368
- che-2 (WD_REPEATS_REGION domain-containing protein): (allele) WBPaper00055368
- che-3 (Cytoplasmic dynein 2 heavy chain 1): (allele) WBPaper00055368
- daf-10 (Intraflagellar transport protein 122 homolog): (allele) WBPaper00055368
- daf-19 (RFX-like transcription factor daf-19): (allele) WBPaper00055368
- dyf-1 (Tetratricopeptide repeat protein 30 homolog): (allele) WBPaper00055368
- dyf-11 (TRAF3-interacting protein 1): (allele) WBPaper00055368
- dyf-13 (Intraflagellar transport protein 56 homolog): (allele) WBPaper00055368
- dyf-2 (WD repeat-containing protein dyf-2): (allele) WBPaper00055368
- dyf-3 (Clusterin-associated protein 1 homolog): (allele) WBPaper00055368
- dyf-4 (Protein dyf-4): (allele) WBPaper00055368
- dyf-5 (Serine/threonine-protein kinase dyf-5): (allele) WBPaper00055368
- dyf-6 (Intraflagellar transport protein 46 homolog): (allele) WBPaper00055368
- dyf-7 (Protein dyf-7): (allele) WBPaper00055368
- dyf-9: (allele) WBPaper00055368
- glc-1 (Glutamate-gated chloride channel alpha): (allele) WBPaper00003954
- mec-1 (BPTI/Kunitz inhibitor domain-containing protein;CRE-MEC-1 protein;Papilin): (allele) WBPaper00055368
- mec-8 (RRM domain-containing protein): (allele) WBPaper00055368
- osm-1 (Intraflagellar transport protein osm-1): (allele) WBPaper00055368
- osm-12 (BBSome complex member bbs-7): (allele) WBPaper00055368
- osm-3 (Osmotic avoidance abnormal protein 3): (allele) WBPaper00055368
- osm-5 (Intraflagellar transport protein 88 homolog): (allele) WBPaper00055368
- osm-6 (Intraflagellar transport protein 52 C-terminal domain-containing protein): (allele) WBPaper00055368
- tba-5 (Tubulin alpha chain): (allele) WBPaper00055368
- Y105E8A.47 (ncRNA): (allele) WBPaper00055368
- Y105E8A.49 (ncRNA): (allele) WBPaper00055368
